Gene list: Gestational Diabetes
Species: Homo sapiens
Database: Enrichr library DisGeNET
Set type: genes associated with a disease
Resource: https://www.disgenet.org

Genes (66):
SLC6A4, CYP19A1, LEPR, INS, LPL, MT-CO2, AR, HNF1A, SHBG, PPARG, CAMK1D, HFE, CDKN2A, HLA-G, HHEX, CDC123, TNF, SLC29A1, CRP, IL1B, CCL2, KCNJ11, FUZ, INSR, GIP,
IL6, GCK, GCKR, TGFB1, LEP, NAMPT, UTS2B, IGF2BP2, MBL2, LMNA, HP, VANGL1, PDX1, ELF5, MTNR1A, KDR, MFSD2A, RBP4, MIR133A1, PICALM, VEGFA, BNIP3L, FLT1, GPX1, CAPN10,
TCF7L2, PPP1R3A, RARRES2, FGF2, CDKAL1, AHSG, SIRT3, IGF1R, MET, PON1, TXNIP, MTNR1B, CXCL16, ADIPOQ, NOS3, SOD2
